ZNF30 human tf ARCHS4 coexpression
Homo sapiens, Enrichr library ARCHS4 TFs Coexp

Set type: genes whose expression correlates most with the named gene across public RNA-seq samples
Resource: http://amp.pharm.mssm.edu/archs4

Genes (299):
POLK, MAJIN, PRDM15, AC074338.4, CYP51A1, DTD1, USP14, BTF3L4, RP11-420L9.2, CSTF1, RAD21, RP11-438E8.2, ACTG1P18, PLEKHA3P1, LLFOS-48D6.2, ZNF518B, ENO1P3, SRGAP2B, GPR4, RP5-874C20.8, PDCD10, ZFAND1, AF111168.1, RP11-760D2.13, RP11-119F19.4,
EFR3B, RP11-582E3.4, UTY, HMGB1P37, STRN3, CAMK2D, FBXO21, ENAH, GEN1, CEACAM21, RP11-307P22.1, DNAJC2, STON2, SRSF6, RP11-342F17.2, ERHP1, RPL3P12, DVL3, AP3S1, SREK1, GSTA4, ANKRD2, RP11-759F5.1, CCDC138, BRD3,
KLHL7, ZFP92, FAM86KP, NPC1L1, ANO4, MRE11, ATF7IP, RP11-382A20.1, RP11-473O4.1, USP47, PPIL4, RP11-111F16.2, TSPYL1, EXTL2, ANO5, HSPE1-MOB4, CDC42P1, PAFAH1B2, JKAMP, FLRT3, TTBK2, PAPOLG, MRPL39, NAE1, RP11-447H19.3,
MARCHF6, KNSTRN, TMA16P1, PIGS, NANP, JAZF1, TLL2, NHSL1, LNPK, CCDC150P1, ZNF626, IFT25, SLC71A1, DIXDC1, ZNF121, SKA1, DNAI3, C6orf62, LCORL, SYDE2, RP11-62J1.3, MFSD8, ACTG1P11, SEPTIN2, ENPP7P8,
LYSMD1, AC097374.2, MFAP3, NUDT19, EIF1P4, KB-1247B1.1, TNRC6B, RP11-113D6.10, BMS1P16, LL0XNC01-116E7.1, CTD-2583A14.11, MAP1B, CALD1, MACROH2A2, UBE2A, ATP1B1P1, CDH6, CYB5D2, NOL8, TIA1, RP11-14I17.1, MTMR9, NEURL2, SCFD1, LYSET,
ABC13-47656900H15.1, TMEM41B, FAM234B, RBBP4, SSBP2, C5orf24, RP11-411B10.4, LINC03042, DSTYK, BAG4, SLC19A1, RP11-381O7.3, ETNK1, MN1, C1orf167, SPC24, LSM1, AC145212.1, TTC5, IMMTP1, CCDC126, EPS15, AC104651.2, RP11-54C4.2, LDHB,
BCRP2, ZNF587B, RPL21P2, NAP1L4P1, TBL1XR1, HSDL1, CYP11B1, AC078899.1, LSM11, DGKG, STARD4, EMILIN3, GRIK3, WDR3, ACOT6, RP11-392A14.9, GSPT2, HSD17B7, GLT8D1, GIPR, STAM2, DCTN6, PRKXP1, MSANTD3-TMEFF1, SIAH3,
POLR3GL, CEP350, MED20, CREB1, TMF1, RP11-548K12.4, MAMDC4, CEP41, RAB21, DNAJC16, SUGT1, CXADR, DPYSL2, PPP1R9A, FTH1P25, TBC1D24, FAM117B, LPIN3, AC073551.1, BLVRA, PHACTR2, RP11-159H10.4, SYCE3, PAFAH1B3, GYPB,
TUBAL3, SPDYE11, TAF9B, MBTPS2, ADAMTS3, RWDD4P2, PPP1CB, NPAP1P3, MRPS27, CPNE8, ACTL6B, RTN4, RCHY1, RBBP4P5, ASAP2, RP11-624D20.1, CCND2, ENPP7P1, RP11-79D8.2, TP53BP1, FGF12, GFOD2, VENTXP4, ST6GALNAC3, TDP1,
RFX5, ZNF621, SKA2, CADM1, ZBTB9, MIB1, AC009237.8, USP6, PNPT1P1, PCDHGA8, CCT8, RPL23AP21, SPDYE9, ZC3H11B, CDADC1, ACADM, ZNF644, ZIC5, TRIM46, ACTG1P2, RP11-319C21.1, GPX6, TMEM78, POLR1B, COPS8,
BROX, CTD-2336H13.1, CSNK1G3, MSANTD4, RPL9P32, RP11-321N4.5, ANKUB1, TEKT4P2, PSTK, METTL5, BCLAF1P2, RP11-365D23.4, GGCT, GOLIM4, TTLL1, PGM2L1, NKAIN1, BTF3L4P2, SLC25A44, TTC3, CDH2, SET, HSPA8P19, SYT15, RP11-44F14.1,
ZNF286A, CAPZA1, OCLN, ALG11, KRT8P7, RBM41, GPR12, DCAF13, OR13E1P, SLC22A14, TMX2-CTNND1, ZNF124, CNTNAP2, PAIP2B, RP11-177B4.1, PSEN2, CACUL1, MEGF10, CEP63, ZFP30, CIMAP2, NDUFV2P1, RPL5P31, CNR1
